Organism: Homo sapiens
Source: Harmonizome dataset HMDB Metabolites of Enzymes
Set type: metabolite
Association: protein-metabolite associations by manual literature curation
Measurement: association by literature curation

Genes (34):
PNLIPRP1, LIPG, MTTP, APOA4, CEL, MGLL, CPT1B, P4HB, LIPC, MOGAT2, PNPLA4, APOE, PNPLA3, CETP, LIPA, LIPE, CES1, APOB, SLC27A1, PNLIP, APOA1, MOGAT3, CD36, DGAT1, APOC3,
DGAT2, LPL, CPT2, LIPF, APOA5, PLB1, PNLIPRP2, MOGAT1, CPT1A

Gene list: TG(20:0/20:3(5Z,8Z,11Z)/20:3n6)
Link: http://www.hmdb.ca/metabolites/HMDB45803
